Gene list: cystatin c
Species: Homo sapiens
Database: Harmonizome dataset GAD Gene-Disease Associations
Set type: disease
Association: gene-disease associations curated from genetic association studies
Measurement: genetic association by data aggregation from genome-wide association and other genetic association studies

Genes (7):
ATXN2 CST3 CST9 CST9L DACH1 SLC7A9 UBE2Q2
